Organism: Sus scrofa
Source: Gene Ontology annotations
Aspect: molecular function
Evidence codes: IEA electronic annotation

Genes annotated directly (1):
- SRPX2 (sushi repeat containing protein X-linked 2): enables, IEA

GO term: hepatocyte growth factor binding
Binding to a hepatocyte growth factor.
Identifier: GO:0036458
Synonyms: HGF binding
Parent terms: is a growth factor binding
